Structure: parathyroid gland parenchyma
Species: Mus musculus
Database: Alliance of Genome Resources curated wild-type expression
Identifier: EMAPA:35664
Parent terms: part of parathyroid gland
Aspect: anatomical structure

Genes expressed here (1):
- Cmklr1 (chemerin chemokine-like receptor 1): (TS28, RNA in situ) PMID:9144535
